GO term: methylcrotonoyl-CoA carboxylase complex
Species: Homo sapiens
Database: Gene Ontology annotations
Description: A protein complex capable of methylcrotonoyl-CoA carboxylase activity. In mammals, it is a mitochondrial complex comprising a dodecamer of 6 alpha and 6 beta subunits: MCCC-alpha has a covalently bound biotin essential for the ATP-dependent carboxylation; MCCC-beta possesses carboxyltransferase activity which presumably is essential for binding to 3-methylcrotonyl-CoA.
Identifier: GO:1905202
Parent terms: is a catalytic complex
Aspect: cellular component
Evidence codes: IBA biological aspect of ancestor; IDA direct assay; IPI physical interaction; NAS non-traceable author statement; TAS traceable author statement

Genes annotated directly (2):
- MCCC1 (methylcrotonyl-CoA carboxylase subunit 1): part of, NAS PMID:11170888; NAS PMID:11181649; NAS PMID:11401427; IDA PMID:17360195; 2 more
- MCCC2 (methylcrotonyl-CoA carboxylase subunit 2): part of, NAS PMID:11170888; NAS PMID:11181649; IDA PMID:17360195; IPI PMID:17360195; 2 more
